Organism: Danio rerio
Source: Gene Ontology annotations
Aspect: biological process
Evidence codes: IBA biological aspect of ancestor; IEA electronic annotation

Genes annotated directly (2):
- pold4 (DNA polymerase delta 4, accessory subunit): involved in, IEA; IBA
- pola1 (polymerase (DNA directed), alpha 1): involved in, IBA

Further genes annotated to more specific terms (3):
spata22, pold3, sycp1

GO term: DNA synthesis involved in DNA repair
Synthesis of DNA that proceeds from the broken 3' single-strand DNA end and uses the homologous intact duplex as the template.
Identifier: GO:0000731
Parent terms: is a DNA biosynthetic process; part of DNA repair
Child terms with annotated genes: meiotic DNA repair synthesis (2); DNA synthesis involved in UV-damage excision repair (1)
